Organism: Homo sapiens
Source: miEAA, miRTarBase mature

microRNAs (39):
- hsa-miR-6878-3p
- hsa-miR-3941
- hsa-miR-6728-3p
- hsa-miR-369-3p
- hsa-miR-5692c
- hsa-miR-25-3p
- hsa-miR-124-3p
- hsa-miR-3176
- hsa-miR-103a-3p
- hsa-miR-3622b-3p
- hsa-miR-92b-3p
- hsa-miR-367-3p
- hsa-miR-603
- hsa-miR-362-3p
- hsa-miR-3922-3p
- hsa-miR-6765-3p
- hsa-miR-374a-5p
- hsa-miR-625-3p
- hsa-miR-4731-3p
- hsa-miR-3622a-3p
- hsa-miR-6864-5p
- hsa-miR-4801
- hsa-miR-16-5p
- hsa-miR-3179
- hsa-miR-6744-3p
- hsa-miR-4757-5p
- hsa-miR-8485
- hsa-miR-5583-3p
- hsa-miR-5692b
- hsa-miR-7515
- hsa-miR-32-5p
- hsa-miR-363-3p
- hsa-miR-329-3p
- hsa-miR-374b-5p
- hsa-miR-3936
- hsa-miR-3924
- hsa-miR-92a-3p
- hsa-miR-4517
- hsa-let-7b-5p

microRNA set: KCNC4
